Hippocampal pyramidal - crym, Brain
Mus musculus, singleCellBase

Papers: DISC:a highly scalable and accurate inference of gene expression and structure for single-cell transcriptomes using semi-supervised deep learning
Tissue: Brain

Markers, PMID 32650816 (1):
- Crym (crystallin, mu)
